Organism: Aspergillus nidulans FGSC A4
Source: Gene Ontology annotations
Aspect: biological process
Evidence codes: IBA biological aspect of ancestor; IEA electronic annotation; ISS sequence or structural similarity

Genes annotated directly (3):
- ANIA_05046 (protein Anisin-1): involved in, IEA | acts upstream of or within, ISS PMID:22113351
- ANIA_05457 (protein noxA): involved in, IBA
- ANIA_11510 (uncharacterized protein): involved in, IEA

Further genes annotated to more specific terms (2):
ANIA_06470 ANIA_08969

GO term: defense response
Reactions, triggered in response to the presence of a foreign body or the occurrence of an injury, which result in restriction of damage to the organism attacked or prevention/recovery from the infection caused by the attack.
Identifier: GO:0006952
Synonyms: defence response; physiological defense response
Parent terms: is a response to stress
Child terms with annotated genes: defense response to bacterium (2)
